Phenotype: asteriscus
Species: Danio rerio
Database: ZFIN single-gene phenotypes, by affected structure or process
Description: Otolith part of lagena.
Identifier: ZFA:0000315
Synonyms: lagenar otolith; lagenolith
Parent terms: is a otolith; part of lagena
Aspect: zebrafish anatomy

Genes whose perturbation gives this phenotype (1):
- bmp1a (bone morphogenetic protein 1a): (increased size) AB + CRISPR1-bmp1a ZDB-PUB-220126-38
